Disease: hyperlysinemia
Species: Caenorhabditis elegans
Database: Alliance of Genome Resources disease annotations
Description: An amino acid metabolic disorder that involves an abnormal increase of lysine in the blood.
Identifier: DOID:9274
Synonyms: AASS-related disorder; familial hyperlysinemia; familial hyperlysinemias; hyperlysinemias; hyperlysinemia type I; Hyperlysinuria With Hyperammonemia
Parent terms: is a Metabolic Brain Diseases, Inborn; is a amino acid metabolic disorder
Evidence codes: IEA electronic annotation

Associated genes (1):
- aass-1 (Saccharopine dehydrogenase): implicated via orthology, IEA based on AASS (Hsa)
